Organism: Homo sapiens
Source: miEAA, NPInter mature

microRNAs (57):
- hsa-miR-10a-3p
- hsa-miR-1182
- hsa-miR-1185-5p
- hsa-miR-1229-3p
- hsa-miR-1234-3p
- hsa-miR-1252-5p
- hsa-miR-1256
- hsa-miR-1260a
- hsa-miR-1260b
- hsa-miR-1305
- hsa-miR-130a-3p
- hsa-miR-132-3p
- hsa-miR-136-3p
- hsa-miR-144-3p
- hsa-miR-149-3p
- hsa-miR-16-1-3p
- hsa-miR-182-3p
- hsa-miR-183-3p
- hsa-miR-193a-3p
- hsa-miR-212-3p
- hsa-miR-214-5p
- hsa-miR-216a-3p
- hsa-miR-23a-3p
- hsa-miR-23b-3p
- hsa-miR-23c
- hsa-miR-26b-3p
- hsa-miR-27a-3p
- hsa-miR-27b-3p
- hsa-miR-3065-3p
- hsa-miR-3126-3p
- hsa-miR-3129-5p
- hsa-miR-3167
- hsa-miR-3171
- hsa-miR-324-3p
- hsa-miR-335-3p
- hsa-miR-382-5p
- hsa-miR-384
- hsa-miR-4261
- hsa-miR-431-5p
- hsa-miR-488-3p
- hsa-miR-493-3p
- hsa-miR-493-5p
- hsa-miR-505-3p
- hsa-miR-511-5p
- hsa-miR-513b-5p
- hsa-miR-544a
- hsa-miR-545-3p
- hsa-miR-556-3p
- hsa-miR-5590-3p
- hsa-miR-592
- hsa-miR-596
- hsa-miR-597-5p
- hsa-miR-599
- hsa-miR-624-3p
- hsa-miR-665
- hsa-miR-7-2-3p
- hsa-miR-876-5p

microRNA set: CEPT1
